Organism: Homo sapiens
Source: DSigDB
Evidence: text mining of abstracts

Genes named with it (116):
- EREG (epiregulin): PMID 23811362, 19805454, 19805454, 22693546, 24496749
- VEGFA (vascular endothelial growth factor A): PMID 21227676, 23434693, 21128597, 24593893, 23891519, 23891519
- NLRP1 (NLR family pyrin domain containing 1): PMID 22808152, 22330896, 22479379, 21630435, 19669952
- SOD1 (superoxide dismutase 1): PMID 21553857, 21049922, 20714800, 20565987, 22285391, 24924945
- EGFR (epidermal growth factor receptor): PMID 24115738, 23600922, 23600922, 22675506, 24315577, 20347766
- LYZ (lysozyme): PMID 20645799, 20099804, 20298771, 20307635, 21419750, 22213565
- F3 (coagulation factor III, tissue factor): PMID 22103128, 21896977, 23909143, 20959811, 23850793, 24315577
- NHS (NHS actin remodeling regulator): PMID 25021652, 24127747, 24735089, 21630435, 19744841, 24842628
- IL6 (interleukin 6): PMID 21194184, 21194184, 22489177, 21386823, 23529816, 20719493
- TBX1 (T-box transcription factor 1): PMID 22063757, 23852420, 24428854, 19955613, 23987386, 20351403
- FGF21 (fibroblast growth factor 21): PMID 23594041, 23594041, 23456652, 23456652, 21673953
- PHETA1 (PH domain containing endocytic trafficking adaptor 1): PMID 24564515, 19857534, 24958172, 19350276, 20353099, 20119857
- ERBB2 (erb-b2 receptor tyrosine kinase 2): PMID 21081567, 24040316, 23072943, 22007722, 21045921, 20812713
- ASRGL1 (asparaginase and isoaspartyl peptidase 1): PMID 22888537, 22312702, 22557365, 24397716, 22042277, 23910807
- DECR1 (2,4-dienoyl-CoA reductase 1): PMID 24052032, 23882941, 21861657, 22561462, 23744286, 21606175
- MMP2 (matrix metallopeptidase 2): PMID 21899281, 21899281, 20507737, 25010662, 25010662, 22409425
- NONO (non-POU domain containing octamer binding): PMID 19760484, 21167143, 21928557, 23414138, 24621806
- SLC25A16 (solute carrier family 25 member 16): PMID 21473648, 19841907, 23769755, 19856402, 20217599, 22466545
- IL10 (interleukin 10): PMID 19768789, 19768789, 22659050, 22659050, 21977450, 22623908
- NSG1 (neuronal vesicle trafficking associated 1): PMID 24699746, 24817718, 21170505, 24560876, 24992597, 24053318
- TUBGCP2 (tubulin gamma complex component 2): PMID 24591351, 24900850, 24900850, 23752742, 22607680
- IL4 (interleukin 4): PMID 21851104, 23685836, 22623908, 20414428, 20815244, 20851137
- CBX8 (chromobox 8): PMID 21982571, 22619538, 21520408, 23291063, 23605059, 23696272
- EGF (epidermal growth factor): PMID 19753622, 22807580, 21508310, 22100171, 21491906, 21491906
- PR@: PMID 20737648, 24871035, 22517732, 22268611, 24419303, 21470144
- CFB (complement factor B): PMID 25097661, 25004118, 22292290, 23845271, 23898660, 23452045
- HBB (hemoglobin subunit beta): PMID 22732258, 20450831, 20184856, 20449249, 20816741, 20816741
- PLXNA3 (plexin A3): PMID 20728329, 21924476, 23240426, 20859509, 20545522, 22760669
- CSF2 (colony stimulating factor 2): PMID 23422727, 19768789, 19645538, 22905140, 24410124, 22655697
- CSF3 (colony stimulating factor 3): PMID 21723892, 21723892, 22227798, 23342488, 23342488, 23296266
- EMCN (endomucin): PMID 22987365, 24157313, 24991298, 24057694, 20645127, 23068275
- REXO1L1P (REXO1 like 1, pseudogene): PMID 23814436, 20668258, 21197597, 23406765, 20031255, 20889231
- CYREN (cell cycle regulator of NHEJ): PMID 22127787, 24246421, 23558298, 23712590, 24639392, 24533748
- IGLL1 (immunoglobulin lambda like polypeptide 1): PMID 24041737, 23627075, 23742642, 21223377, 22130336
- ISYNA1 (inositol-3-phosphate synthase 1): PMID 22394288, 21803041, 20812531, 23176108, 23742256, 22374168
- SSTR4 (somatostatin receptor 4): PMID 21982571, 21982571, 24523057, 24523057, 22619538, 23292071
- F8 (coagulation factor VIII): PMID 23275084, 21925722, 21345587, 21816460, 24729686
- IFNA17 (interferon alpha 17): PMID 20213735, 22168393, 21152181, 21872329, 20108989, 23002550
- DSC2 (desmocollin 2): PMID 20190527, 21666930, 20845450, 21618322, 21918759, 22079714
- APP (amyloid beta precursor protein): PMID 23343930, 23529816, 24360720, 22410114, 23414138, 23844373
- FCRL4 (Fc receptor like 4): PMID 22295710, 23549022, 21112321, 21870856, 20162378, 24312857
- PLAU (plasminogen activator, urokinase): PMID 23835641, 20700110, 20700110, 22683455, 22683455, 25061293
- PRL (prolactin): PMID 22619354, 22247016, 22492879, 23817395, 24782376, 24533748
- SLC25A20 (solute carrier family 25 member 20): PMID 21227437, 24245239, 21431324, 23882941, 24127539, 23201725
- TP53 (tumor protein p53): PMID 20014103, 21380473, 23742256, 22280956, 20393600, 24637737
- INS (insulin): PMID 21889934, 21796246, 22354326, 21943314, 22799036, 21241148
- BCL2 (BCL2 apoptosis regulator): PMID 24741005, 20150614, 22931245, 20565987, 21878904, 20151116
- CD44 (CD44 molecule (IN blood group)): PMID 21745506, 23441859, 22364699, 22180519, 22074664, 24032400
- IFNA1 (interferon alpha 1): PMID 23807836, 22201341, 23092111, 21872329, 22973103, 21269387
- ATP1B1 (ATPase Na+/K+ transporting subunit beta 1): PMID 23600489, 23600489, 22770799, 23850894, 24521085, 22736883
- DDR2 (discoidin domain receptor tyrosine kinase 2): PMID 21673661, 20522982, 23602083, 21393838, 21393838, 20484433
- PROC (protein C, inactivator of coagulation factors Va and VIIIa): PMID 19432772, 21555744, 21700771, 21406138, 24305298
- AGT (angiotensinogen): PMID 21784787, 22053721, 21304262, 19760484, 23398436, 22452317
- CDCA7L (cell division cycle associated 7 like): PMID 23742083, 23755955, 23261218, 20083656, 23525982, 23096164
- HMOX1 (heme oxygenase 1): PMID 21600248, 21785387, 22589053, 22589053, 21217061, 21673093
- CYCS (cytochrome c, somatic): PMID 21045299, 22111689, 24729012, 24486798, 23114928, 20298865
- PYCARD (PYD and CARD domain containing): PMID 21226098, 20832470, 22746668, 22364285, 24331712, 23581277
- PRSS3 (serine protease 3): PMID 20099804, 22645765, 20831346, 24176343, 22735492, 20979350
- HPD (4-hydroxyphenylpyruvate dioxygenase): PMID 23298674, 22845840, 23804636, 24637521, 24549285, 20208171
- SARS2 (seryl-tRNA synthetase 2, mitochondrial): PMID 20567793, 21298811, 22071599, 21795795, 21446501
- ATP8A2 (ATPase phospholipid transporting 8A2): PMID 19995548, 21445773, 24121351, 21551288, 22227713, 22185675
- PCNA (proliferating cell nuclear antigen): PMID 21292727, 23639355, 21257084, 21170505, 20709868
- F9 (coagulation factor IX): PMID 22158589, 22489172, 20709502, 23335368, 20329721, 22574614
- CXXC1 (CXXC finger protein 1): PMID 22816102, 23462290, 24619192, 21304262, 21568694, 24027592
- ALB (albumin): PMID 20097167, 22609608, 21251459, 22505638, 23254780, 23373459
- CXCR1 (C-X-C motif chemokine receptor 1): PMID 22148362, 22668348, 23460602, 24571103, 23421609
- CDC123 (cell division cycle 123): PMID 23541109, 23030472, 22019516, 24360720, 20444293, 21542456
- CD4 (CD4 molecule): PMID 22954307, 22549012, 23685836, 20815244, 21822180
- TNF (tumor necrosis factor): PMID 21688780, 21227676, 20876255, 23529816, 22165979, 19866334
- USO1 (USO1 vesicle transport factor): PMID 20138456, 22354326, 23639401, 22256279, 21618322, 21439364
- FLT4 (fms related receptor tyrosine kinase 4): PMID 22803692, 23827548, 22019557, 20691471, 23394588
- TAT (tyrosine aminotransferase): PMID 21473630, 22845840, 25016656, 23850793, 23332321, 23609560
- AKR1B1 (aldo-keto reductase family 1 member B): PMID 20230534, 23093969, 24100567, 21538997, 22226175, 22554311
- CCL3 (C-C motif chemokine ligand 3): PMID 21684593, 22447364, 21630456, 24056724, 20845067
- ETFB (electron transfer flavoprotein subunit beta): PMID 23393323, 23393323, 22132412, 21526778, 21538615
- LDHA (lactate dehydrogenase A): PMID 20189561, 24047864, 21105833, 22679747, 22913920, 22327243
- HSD17B6 (hydroxysteroid 17-beta dehydrogenase 6): PMID 20516592, 23841779, 22311646, 23744286, 21167143, 21167143
- PVALB (parvalbumin): PMID 23400283, 20063358, 22100551, 20074544, 23622054, 23285685
- CYLD (CYLD lysine 63 deubiquitinase): PMID 23104100, 20827986, 24584190, 24734746, 22111689, 21820243
- MTR (5-methyltetrahydrofolate-homocysteine methyltransferase): PMID 21417732, 24556656, 22201341, 21690216, 22245419, 23962003
- FN1 (fibronectin 1): PMID 23592531, 21504944, 22721275, 24803071, 19753622, 24056775
- MPO (myeloperoxidase): PMID 20966192, 21141391, 24090814, 22949256, 23093417, 24052032
- CPA1 (carboxypeptidase A1): PMID 23999078, 22576114, 21803407, 22110685, 22274740, 24872152
- PPARG (peroxisome proliferator activated receptor gamma): PMID 20417673, 24126220, 23901275, 23742256, 24894645, 22186791
- IGLL3P (immunoglobulin lambda like polypeptide 3, pseudogene): PMID 20470768, 24782376, 24410124, 21223286, 21183995, 21273928
- POTEF (POTE ankyrin domain family member F): PMID 20624493, 24070252, 20674080, 22207610, 23586032, 22116000
- IGFBP1 (insulin like growth factor binding protein 1): PMID 20509748, 23608055, 22095096, 24907681, 21963648, 21963648
- TUBE1 (tubulin epsilon 1): PMID 21428377, 22479379, 22276949, 22028018, 22028018, 22227713
- SCN5A (sodium voltage-gated channel alpha subunit 5): PMID 23672340, 22015162, 20941373, 24305275, 20079725, 20727873
- OPTN (optineurin): PMID 21619910, 22457093, 22076768, 21644818, 20417171, 20220781
- CSN2 (casein beta): PMID 20223466, 23411449, 21908189, 20559585, 23789923
- SLC22A3 (solute carrier family 22 member 3): PMID 21477355, 19857481, 21710436, 20936904, 23422594
- NANS (N-acetylneuraminate synthase): PMID 19432772, 20947253, 21406138, 24305298, 24266434
- CDT1 (chromatin licensing and DNA replication factor 1): PMID 20420443, 23600489, 23289892, 21615281, 21615281, 21637946
- SLC7A1 (solute carrier family 7 member 1): PMID 20682270, 21929460, 23002811, 23596101, 23814436, 21953593
- ACKR5 (atypical chemokine receptor 5): PMID 24291421, 24515270, 20220781, 21907259, 21907259, 22720043
- BBS9 (Bardet-Biedl syndrome 9): PMID 23828909, 23373063, 23764658, 21137839, 20309904, 22503616
- DNER (delta/notch like EGF repeat containing): PMID 24734746, 24594620, 24548075, 23676700, 21446554, 21709346
- TRAPPC9 (trafficking protein particle complex subunit 9): PMID 22100268, 20427020, 22987365, 22745925, 19837195, 22138439
- NOC2L (NOC2 like nucleolar associated transcriptional repressor): PMID 22378564, 23359548, 24008045, 24859320, 21506550, 24767788
- SCARNA5 (small Cajal body-specific RNA 5): PMID 23109877, 23232276, 20930397, 24287994, 23625739, 20379787
- GCK (glucokinase): PMID 23200386, 24496681, 22203099, 24530694, 22543116, 22543116
- RPN2 (ribophorin II): PMID 23449418, 23898660, 24030032, 21878904, 20731663
- INSR (insulin receptor): PMID 23730814, 19522660, 19522660, 21460230, 21460230, 24088998
- APEX1 (apurinic/apyrimidinic endodeoxyribonuclease 1): PMID 21197597, 22208761, 21696973, 21696973, 21973087
- GCG (glucagon): PMID 22791155, 21977450, 22316421, 24094437, 24094437, 24094437
- CASP3 (caspase 3): PMID 21960660, 20966192, 23566598, 22137987, 21441025, 22449930
- KRT6B (keratin 6B): PMID 22170320, 20309577, 21247373, 22403491, 22412299
- GPX1 (glutathione peroxidase 1): PMID 24652520, 20668258, 23406765, 24479327, 24603624, 21085110
- AQP3 (aquaporin 3 (Gill blood group)): PMID 21734033, 21677305, 24488947, 24488947, 21477270, 21477270
- RHO (rhodopsin): PMID 19937991, 24203490, 20700110, 22495066, 24126220, 23782673
- ROS1 (ROS proto-oncogene 1, receptor tyrosine kinase): PMID 23416234, 23552480, 22772750, 21826307, 24754008, 24094168
- AURKB (aurora kinase B): PMID 24628833, 22210899, 21030389, 23630328, 22869603, 24927179
- GTF2A1L (general transcription factor IIA subunit 1 like): PMID 24507279, 20347135, 21970316, 20417674, 23113802, 20211727
- PLAT (plasminogen activator, tissue type): PMID 20696194, 20696194, 23311854, 22683455, 23495101, 20732712
- PRDX2 (peroxiredoxin 2): PMID 21976980, 21391656, 21721002, 24390012, 22148549, 24992597

Compound: ETHYLENE GLYCOL
